Organism: Homo sapiens
Source: DSigDB
Evidence: kinase inhibitor profiling, GSK panel

Targets (2):
- EGFR (epidermal growth factor receptor): 9.27% of control activity at 1uM
- ERBB4 (erb-b2 receptor tyrosine kinase 4): 11.33% of control activity at 1uM

Compound: GW576924A
